Set: PMC6627235-EMBJ-38-e101082-s004.xlsx-Proteins DOWN STIL-KO-Hs Orthologue
Species: Homo sapiens
Database: Enrichr library Rummagene signatures
Study: PMC6627235
Set type: gene sets mined from supplementary tables of open-access papers
Resource: https://rummagene.com/

Labelled down (48):
ABCB8 ABHD10 ALPL ANXA2 ANXA2P2 ARSB BCL11A CEP57 DAGLB ECHS1 EPB41L1 ERP44 EXOG FARS2 FASTKD4 GPM6B HIVEP3 INTS15 ITPR3 KDM4C KIF13B LAMP1 LANCL2 LARS2 MAGT1
MICAL3 MIMS1 MTPAP MTRES1 MYO1G NEDD9 NPC1 OXNAD1 POC5 PSTPIP1 RAC2 RPL22L1 SAXO6 SAYSD1 SGPL1 SLC2A1 SLC30A5 STIL SUN2 TPK1 TST VMO1 XBP1
